Cell type: Committed erythroid progenitor cell, Blood
Species: Mus musculus
Database: CellMarker 2.0
Papers: Putative cell type discovery from single-cell gene expression data. Nature methods 2020 (PMID 32424270)
Tissue: Blood
Condition: normal

Marker genes (1):
- Mt2 (metallothionein 2): experiment (PMID 32424270)
